H3K27me3_MEL cell line_mm9_2
Mus musculus (genes given as human orthologs), Harmonizome dataset ENCODE Transcription Factor Binding Site Profiles

Set type: transcription factor binding site profile
Association: gene-transcription factor binding site profile associations by binding of transcription factor near transcription start site of gene in cell line
Measurement: transcription factor DNA-binding by ChIP-seq

Genes (792):
FRMD5 MIR670 PRRT4 C11orf58 OTOGL KRT28 CFAP65 SRMS F7 GPR155 ITGA3 MAP3K5 LYG1 CLPSL2 ASB4 KRTAP12-2 HLA-DRA BHMT SAA1 SFI1 PPEF1 PRKCQ RFTN2 POU2F3 GNAT1
FAM131C CA4 LNX1 C14orf39 S100A16 SEC14L3 HPCAL4 CIMAP1D FFAR3 MIR31 IL10RA OR8A1 BHLHA9 MIR203A CREB3L1 KIAA1549L SGTB LGI3 AQP6 LCN9 CIMIP2C CMA1 EPPIN NLN CD9
ARMCX3 MRPL35 LOC100507656 FAT2 CRYZL1 DNAJB14 ODAD3 OR4D2 TLX1 DLEC1 DDX52 UOX CCDC126 TRAF1 DDC FMNL3 CFAP206 DUOX1 CCL26 C1orf210 ADRA2B GCM2 UBL4B PPL NOS2
BST1 PRRG4 MAG MIOX NKX3-1 HOTAIR GTF3C3 HCK CCDC144BP MUC4 ITGA6 CNRIP1 SCML4 MSRA FAIM2 MIR3065 TMEM151A ESR2 ADD3 PITX3 CEP295NL PTH1R OTOF PRKCZ OR11L1
SLC9A5 LYPD4 FA2H TAF13 PRR5L CNTN2 KRT222 MYOC ENTPD8 GKN1 ITSN1 RAB11FIP4 SLC16A5 SPARC NUFIP2 COMMD7 CCR9 GJA10 PPP1CB CEACAM16 MALL OTOP3 SCN4A IL10 CHIT1
GNGT1 IFNA5 ETV4 SSC4D AMDHD1 SLC38A3 OR10H3 SLC4A8 DUSP29 EFNA1 FBXW10 CRX PDZD7 TMEM39A TCEAL5 MIR152 BEST3 CCDC81 RIN3 LMTK3 DIXDC1 C11orf97 OR10K2 LMTK2 IFNA7
SCNN1A OR51B2 CNIH3 CELSR2 MYPN SCN2B RDH5 ABHD3 USP44 IL12RB2 RECK CEP170B KCNJ9 OR52A5 SLC60A1 PROCR ACE3P F5 SLC17A3 LRRC36 MYCBPAP KCNE1 RAMP2 ALDH3A1 STRA6
SIAH3 IFNLR1 PCDH12 FKBP9 TMEM126B SNX8 FUT1 HSPB2 CYSTM1 BTG4 TMEM100 CNDP1 AICDA HAND1 PRSS36 KCTD19 PRELP CD300LF NAV2 IFNA4 LATS2 TPSG1 SERPING1 ADAM33 LYPD2
CARD14 SYNPO MGP CCN5 LPO ZNF35 TSPAN33 SELE LEP CATSPER4 NXPH4 CCDC136 ELK3 ADAMTS6 CDC42BPB ZNF608 SKAP1 SULT2B1 SYNC DBH OR6B2 KCNJ1 FIGLA HECTD2 PRTG
MYBPC1 OR4D1 CA11 LAD1 ZFP92 LIAT1 LIMA1 CD4 LCN8 HSPB7 CD244 FMOD CEP112 MPO MYL7 HPSE2 BMI1 C1orf185 CELF5 OR2T4 BBS2 CLEC9A MIR143 KCNJ12 MATN4
LRRC4B CCL3 TPD52L3 TSHB PNOC CHRNA1 GBP5 SLC6A18 PCDH1 FGR ACTL6B SLC47A1 FSD1L R3HDML DPM3 SGK2 IQSEC2 TAAR5 CHST11 FBXL16 TNNT2 CYP1A2 MIR338 KRT25 PRKAG3
PRODH2 TFF3 FOXO6 PRKCSH C1QTNF9 ASGR1 GJA8 WNK3 BTNL9 ITGAX SOX10 CBX2 GSDMA HES1 SMPDL3B RARG MMP7 UGT1A10 DEFB114 CCDC102A PLEKHH1 TEX12 SLC36A2 TRPC1 NKD2
CCDC184 EPX WNT8B PRG3 POGLUT1 CHMP1B PRRT1 SLC34A1 FOXS1 RASL10A PM20D1 NDST3 LYVE1 OR2S2 ZNF705A PCTP KLF14 PDRG1 MID2 CDHR3 GPR173 ALOX15B CCDC33 COPZ2 EXOC6B
CRABP1 ZFHX3 SLC26A9 TPTE AFAP1L2 LMOD1 KRT24 PLA2G4D B4GALNT4 BAZ2B CD207 CNN1 CASKIN1 DEFB126 CHI3L1 MEP1B NHERF2 CCL4 TDRD1 CCDC162P RANBP6 KRTAP5-4 TOP6BL FBXO25 ASB10
KIFC3 GGT1 TTLL9 MICAL3 ARHGEF19 SYNDIG1L FMNL1 DCST1 CES3 RHOV RTN4RL1 NT5C1A IL21 WEE2 CLEC12B MIR200B MEOX1 APOD GHRH SLC22A6 BACH2 HESX1 RAB34 ARID3C ABLIM1
RAPGEF3 IL33 DOK7 RPL11 C1QTNF6 OPALIN TRIM54 TMEM266 BCO2 ABR ABCC3 PPP1R14D ENTHD1 STING1 AGR3 LOXL2 SOCS1 KRTAP10-7 LONRF2 TSGA13 ELAPOR1 APH1B PLEKHM3 ARL5A IFNL3
AQP2 OTOP2 SYN1 CD79B FBXO16 TNFRSF1B RDH16 MYH3 CIB4 ZP1 CTLA4 PTPN5 HOXB6 NTSR2 SCIMP CSPG4 MIR129-1 CALHM1 SLC4A5 MCHR1 RAD21L1 CPN1 TOPAZ1 ALOX15 DLL4
CXCL9 NACC2 MCAM RASSF5 SFR1 TTLL8 ADORA1 PHC2 FHOD3 KRT10 CLCNKB PTPRN KCP ZSWIM5 UPK3BL1 AGO4 CLCF1 GPR83 JAML C6orf163 EIF4E1B WFDC2 P2RY2 OR2AT4 KLHL38
NOVA2 CH25H GPX8 RXFP1 CYP11A1 DHRS2 SH3BP5 SPAG11B MYLK4 FAM184B MERTK SEC14L5 PDE9A KRTAP12-1 LRRC63 ADD2 IL24 IFNA1 AMOTL1 TNRC6C CCR7 ALDOB MIR208B HCAR1 SCRG1
ZNF879 SPINT3 TBX21 MAP2K6 IL2RA RTL5 AGBL3 PAQR5 RGN CD177 KCNH3 ANXA13 DRC2 CPA4 PLD2 SDR9C7 SCUBE2 MMD2 ADGRG5 KRT27 STRC OR52A1 GARIN3 HYAL6P KLHDC1
LYZ SRPX2 CXCL8 NSG2 CYP2E1 VSIG1 PLAU SLC22A17 MOBP SLC28A1 LRRC32 LYG2 CCDC121 MYLK2 CHRND ZNF286A IL17RE SENP3 TDRD5 OBP2A OR2AK2 SFTPC PLEKHB1 ZAN SELP
IKZF4 LRRC3C PDGFB GNB5 CNEP1R1 ADH4 TENT5B FABP1 TNFAIP6 RGS22 TCF20 CSHL1 SEPTIN12 SCTR ARMCX1 DMRTC2 CXCL11 GNG11 MAPRE2 ITGAD MYOM3 KREMEN1 DIO1 PDLIM4 LAMC3
TREH GRHL3 NT5E HSD17B3 PSMB2 HIGD1C ALDH1L1 FAM227B PIPOX RYR2 HTR3A ZNF707 TAAR8 DUSP15 HORMAD1 BCL2 ASIP GNL2 AVPR1B ALOX12B ABAT EIF4A3 LRP1 SPACA3 IL11
KCNIP3 MAPRE3 H1-9P SLC6A20 H2AZ1 C11orf52 KRTAP5-1 ZFP57 TH SYNE1 PKP1 GALNT16 WBP2NL PARD6G TACR2 CYSLTR2 TCEAL7 PITPNM3 PROM2 AADAC MIR365B CXXC5 MAP3K8 ITGB5 LYZL6
GKN2 CIMIP7 CCDC187 SSTR3 CPD KRT77 POU2AF3 RLN1 GCNT3 KRTDAP IKZF3 NTN4 RD3 SRCIN1 LIPI NKAIN4 MROH7 DRAXIN CBY2 CLEC2L C6orf15 CENPF DEFB128 FER1L4 HES5
CLINT1 C9 MPZL3 G6PC1 ROBO4 PVALB MMEL1 SEMA6C NME8 CHN1 MIR211 TTC24 ASF1A HABP4 BSN NIPAL1 ASB8 MGST3 ZBTB46 CRYAB AMY2A SEMA4C PRSS54 SLC13A4 ATP1B4
LINGO1 MUCL3 CA14 CDC42EP1 SLC17A2 C11orf91 AP1G1 GPR162 OOSP2 ACOX2 GAST CLRN2 COL15A1 INF2 CDK15 LRP11 SHROOM1 CTSS DLK2 DENND11 CXCL2 SMURF1 IGFBPL1 NRG4 IL19
CRYAA ATP5MG SARDH TGM6 CCL22 ACCSL HOXC11 RGL1 PDE3B CCR6 EPN3 P2RY6 MYH6 GPLD1 TSGA10 NANOG ZNF541 C1orf105 OR2T8 SAA2 OR13J1 TMEM252 OR2B11 KRT26 ONECUT3
PRSS38 FAM163B KCNE5 CUEDC1 NDUFS4 TLCD4 LHFPL4 AFAP1L1 ENDOU DNAJB13 ATP1A2 SPINT4 MYMK SERPINB11 OR6S1 SLC26A3 ASB2 TPSAB1 EPCIP OLFM2 MIR135B SOX30 SLC9A7 KBTBD12 DNTT
CPA5 PRSS16 SINHCAF PIK3AP1 PRRX2 S100A5 FMO2 LINGO4 ACP7 FXYD2 OR5AU1 OR51M1 ARMC2 UCN3 FAM163A MEIOB DNAH2 ENAM SALL2 BSND TMEM121B CD14 NRL OR52B4 GSTT4
TMPRSS6 LCN6 TMIGD1 TBX10 EVA1C HCRTR1 DLX4 WFDC1 HTR3B PC NR1I2 CTDSP2 PRSS37 ADAMTSL2 SCRT2 RHPN1 DOCK6 PDE7B MARCHF10 MIR802 INSRR GALNT9 SLC6A13 NLRC5 SLC41A2
PON1 ZFYVE9 CHRDL2 TTC8 RUNDC3A JCHAIN EFCAB3 THRA CTSG OR10AD1 RHBG CFAP144P1 CCDC42 CALCRL CHST3 LCP1 GUCY2D
